# hyperimmunoglobulinemia D periodic fever syndrome

Organism: Caenorhabditis elegans
Source: Alliance of Genome Resources disease annotations
Evidence codes: IEA electronic annotation

A hyperimmunoglobulin syndrome that is characterized as periodic fever from early infancy accompanied by elevated serum C-reactive protein and that has material basis in homozygous or compound heterozygous mutation in the gene encoding mevalonate kinase (MVK) on chromosome 12q24.

Associated genes (1):
- mvk-1 (GHMP kinase C-terminal domain-containing protein): implicated via orthology, IEA based on MVK (Hsa), Mvk (Mmu)

Identifier: DOID:0081450
Synonyms: hyper IgD syndrome; hyper IgD syndromes; HYPERIMMUNOGLOBULIN D WITH PERIODIC FEVER; hyperimmunoglobulinemia D; hyperimmunoglobulinemia D and periodic fever syndrome; periodic fever, Dutch type
Parent terms: is a hyperimmunoglobulin syndrome
